PMC10385841__F6
Homo sapiens, Harmonizome dataset PFOCR Pathway Figure Associations 2024

Top networks associated with lipid metabolism identified in PIEs infected with G5P (Pathway Figure Optical Character Recognition, )

Study: PMC10385841
Link: https://pfocr.wikipathways.org/figures/PMC10385841__F6.html
Set type: pathway
Association: protein-pathway associations extracted from figures in published literature
Measurement: association by literature curation

Genes (15):
FLRT2, MRC1, ADAMTS8, NKX3-2, PCDH18, CLSTN2, HDAC9, MYO1F, LRRC31, CNTNAP2, KMO, HIC1, CDON, PFKFB2, PCDH7
